Organism: Homo sapiens
Source: Enrichr library Rummagene signatures
Set type: gene sets mined from supplementary tables of open-access papers
Resource: https://rummagene.com/

Labelled down (190):
ABCA12, ACCSL, ADAMTS8, ADD1, ADH4, AGTR2, AKIRIN2, ALPK1, ANAPC1, ANG, ANKRD12, ARHGAP31, BCL11A, BDKRB1, BPIFB2, BRS3, CAMKK2, CARD14, CCT2, CDH17, CDH26, CENPT, CFAP221, CHIA, CHRD,
CHST1, CHST8, CLDND2, COX5A, CP, CRYM, DPF2, DUSP4, DYNC1H1, ECM2, EDARADD, EFCC1, EML3, EMX2, ENDOV, ENTR1, ERN2, ESCO1, FAM13B, FAM229B, FAM32A, FAM43A, FBXO24, FEZF1, FGGY,
FNDC9, FXYD4, GAST, GBX1, GFOD2, GHRH, GLB1L3, GLDC, GLTP, GMPPA, GNB5, GPR18, GSTO1, HAL, HEG1, HES7, HORMAD2, HOXC8, HOXD4, HPCAL4, HSD17B6, IQCK, ITPRIPL1, JTB, KDM5B,
KLHDC3, KLK11, KRT80, KRTAP1-1, KRTAP1-3, KRTAP1-4, KRTAP1-5, KRTAP3-3, LAMC2, LCA5L, LRATD1, LRRC69, LRRC8A, LTB4R2, LUZP2, MAF, MAGI3, MAOB, MARF1, MED22, MINDY4, MMP12, MRPL36, MSANTD4, MSI2,
MUC15, MYH7B, MYO18B, NAV3, NDP, NEFL, NEU2, NFKBID, NIBAN3, NKX2-1, NOP10, NPY2R, NSUN3, NTNG1, NTS, OR5P3, OR6A2, PAPSS2, PCP2, PDZD4, PEBP1, PHETA1, PHYH, PIGU, PIP5K1C,
PIP5KL1, PKDREJ, PLCG2, PLIN4, POLDIP2, PPP1R16A, PPP1R3E, PRDX1, PRRX2, RAB9B, RASGRP2, RASL10A, RCC1L, RNF133, RPL18A, RPL28, RPL4, RPS23, RRP1B, SC5D, SEPTIN1, SFXN3, SGCB, SIL1, SLC12A9,
SLC13A2, SLC14A1, SLC25A28, SLC3A2, SLC51A, SLC67A2, SOS1, SPATA19, SRBD1, SSBP2, ST6GALNAC4, STK33, STRA6, SUPT5H, TAAR1, TAC3, TAX1BP3, TBC1D2, TECR, TGFB1I1, THPO, TLE4, TMEM109, TMEM278, TNPO2,
TPD52L3, TRIM67, TRMT11, TSPAN15, TUBGCP5, UBXN6, UNC119, UNC5D, VAPA, ZNF334, ZNF483, ZNF707, ZNF777, ZNHIT2, ZPBP

Gene set: PMC9301135-DataSheet1.xlsx-down Genes After TF pertrubatio-Unnamed 1
Study: PMC9301135
